# SCF ubiquitin ligase complex

Organism: Arabidopsis thaliana
Source: Gene Ontology annotations
Aspect: cellular component
Evidence codes: IBA biological aspect of ancestor; IDA direct assay; IEA electronic annotation; IPI physical interaction; ISS sequence or structural similarity; NAS non-traceable author statement; TAS traceable author statement

A ubiquitin ligase complex in which a cullin from the Cul1 subfamily and a RING domain protein form the catalytic core; substrate specificity is conferred by a Skp1 adaptor and an F-box protein. SCF complexes are involved in targeting proteins for degradation by the proteasome. The best characterized complexes are those from yeast and mammals (with core subunits named Cdc53/Cul1, Rbx1/Hrt1/Roc1).

Genes annotated directly (51):
- AFB2 (auxin signaling F-box 2): part of, ISS; IBA
- AFB3 (auxin signaling F-box 3): part of, ISS; IBA
- AFB4 (RNI-like superfamily protein): part of, IPI with SKP1 PMID:26976444; ISS; IBA; IEA
- AFB5 (auxin F-box protein 5): part of, IPI with SKP1 PMID:26976444; ISS; IBA; IEA
- AT1G55660 (FBD, F-box and Leucine Rich Repeat domains containing protein): part of, IPI with SK14 PMID:28608936
- AT1G80440 (Galactose oxidase/kelch repeat superfamily protein): part of, IPI with SKP1, CUL1 PMID:23720308
- AT3G42830 (RING/U-box superfamily protein): part of, NAS PMID:10398681
- AT3G44326 (F-box family protein): part of, IPI with SKP1 PMID:28505379; IBA
- AT4G12810 (F-box family protein): part of, IPI with SKP1 PMID:28575660
- AT5G01720 (RNI-like superfamily protein): part of, IPI with SK4, SKP1, SK10 PMID:30559192; IBA
- AT5G42190 (E3 ubiquitin ligase SCF complex subunit SKP1/ASK1 family protein): part of, NAS PMID:10398681; IDA PMID:12172031
- AT5G42350 (Galactose oxidase/kelch repeat superfamily protein): part of, IPI with SKP1 PMID:23475998; IBA
- COI1 (RNI-like superfamily protein): part of, IDA PMID:12172031; IBA
- CUL1 (cullin 1): part of, NAS PMID:10398681; IDA PMID:12172031
- CUL2 (cullin 2): part of, NAS PMID:10398681; ISS PMID:12795696
- EBF2 (EIN3-binding F box protein 2): part of, IPI with SNRK2.4 PMID:14675533; IPI with CUL1 PMID:14675533; IBA
- FBL17 (RNI-like superfamily protein): part of, IDA PMID:18948957; IBA
- GRH1 (GRR1-like protein 1): part of, ISS; IBA
- HWS (Galactose oxidase/kelch repeat superfamily protein): part of, IPI with CUL1, AT5G42190 PMID:29114080
- MAX2 (RNI-like superfamily protein): part of, IBA; ISS PMID:11874909
- MEO (E3 ubiquitin ligase SCF complex subunit SKP1/ASK1 family protein): part of, NAS PMID:10398681
- RBX1 (RING-box 1): part of, NAS PMID:10398681; IDA PMID:12172031; IDA PMID:12215511
- SGT1A (phosphatase-like protein): part of, ISS PMID:11847308
- SGT1B (phosphatase-like protein): part of, TAS PMID:12782725
- SK10 (SKP1-like 10): part of, NAS PMID:10398681; ISS PMID:12970487
- SK11 (SKP1-like 11): part of, NAS PMID:10398681
- SK12 (SKP1-like 12): part of, NAS PMID:10398681
- SK13: part of, NAS PMID:10398681
- SK14 (SKP1-like 14): part of, NAS PMID:10398681
- SK15 (SKP1-like 15): part of, NAS PMID:10398681; ISS PMID:12970487
- SK16 (SKP1-like 16): part of, NAS PMID:10398681; ISS PMID:12970487
- SK18 (E3 ubiquitin ligase SCF complex subunit SKP1/ASK1 family protein): part of, NAS PMID:10398681
- SK19 (SKP1-like 19): part of, NAS PMID:10398681
- SK20 (SKP1-like 20): part of, NAS PMID:10398681; ISS PMID:12970487
- SK21 (SKP1-like 21): part of, NAS PMID:10398681; ISS PMID:12970487
- SK3 (SKP1-like 3): part of, NAS PMID:10398681
- SK4 (SKP1-like 4): part of, NAS PMID:10398681; ISS PMID:12970487
- SK5 (SKP1-like 5): part of, NAS PMID:10398681
- SK6 (SKP1-like 6): part of, NAS PMID:10398681; TAS PMID:12970487
- SK7 (SKP1-like 7): part of, NAS PMID:10398681; ISS PMID:12970487
- SK8 (SKP1-like 8): part of, NAS PMID:10398681; ISS PMID:12970487
- SK9 (SKP1-like 9): part of, NAS PMID:10398681
- SKIP1 (SKP1 interacting partner 1): part of, IDA PMID:11387208; IBA
- SKIP16 (SKP1/ASK-interacting protein 16): part of, IPI with AT5G42190 PMID:12795696; IBA
- SKP1 (S phase kinase-associated protein 1): part of, NAS PMID:10398681; IDA PMID:12172031
- SKP2A (F-box/RNI-like superfamily protein): part of, IPI with CUL1 PMID:12468727; IDA PMID:19704565; IBA
- SLY1 (F-box family protein): part of, IPI with SKP1 PMID:15161962; IEA; IBA
- SLY2 (F-box family protein): part of, IPI with CUL1 PMID:21163960; IEA; IBA
- SON1 (F-box and associated interaction domains-containing protein): part of, ISS PMID:12119368
- TIR1 (F-box/RNI-like superfamily protein): part of, IDA PMID:10398681; NAS PMID:10398681; IBA
- ZTL (Galactose oxidase/kelch repeat superfamily protein): part of, IPI with SKP1 PMID:15447654; IPI with CUL1 PMID:15447654; IBA

Genes annotated directly: part of, IBA (91):
AT1G55590, AT1G56610, AT1G58310, AT1G80570, AT1G80630, AT2G06040, AT2G17020, AT2G27310, AT2G36090, AT2G36370, AT2G42720, AT2G42730, AT3G03030, AT3G07550, AT3G42770, AT3G44060, AT3G44080, AT3G44090, AT3G44180, AT3G44810, AT3G49150, AT3G54160, AT3G58530, AT3G58860, AT3G58880,
AT3G58900, AT3G58910, AT3G58920, AT3G58930, AT3G58940, AT3G58960, AT3G58980, AT3G59000, AT3G59150, AT3G59160, AT3G59170, AT3G59180, AT3G59190, AT3G59200, AT3G59210, AT3G59230, AT3G59240, AT3G59250, AT3G59270, AT3G62430, AT4G00320, AT4G02733, AT4G02735, AT4G02740, AT4G02760,
AT4G14096, AT4G14103, AT4G15475, AT4G15563, AT4G22280, AT4G30640, AT5G04010, AT5G07670, AT5G15620, AT5G21900, AT5G35926, AT5G40470, AT5G40750, AT5G41630, AT5G41830, AT5G41840, AT5G42360, AT5G44850, AT5G44970, AT5G51370, AT5G51380, AT5G56800, AT5G63520, AT5G67140, CKS1,
CKS2, EBF1, FBP7, FBS1, FBS2, FBS3, FBS4, FBW2, FKF1, LKP2, SAF1, SKIP2, SKP2B, VFB1, VFB2, VFB3

Shown not to apply (2):
- CUL3B (cullin 3B): part of, IPI with SKP1 PMID:15659098
- CUL3 (cullin 3): part of, IPI with SKP1 PMID:15659098

Identifier: GO:0019005
Synonyms: CDL1 complex; CRL1 complex; Cul1-RING ubiquitin ligase complex; cullin-RING ligase 1; SCF complex; Skp1/Cul1/F-box protein complex
Parent terms: is a cullin-RING ubiquitin ligase complex
Child terms with annotated genes: nuclear SCF ubiquitin ligase complex (1)
